Organism: Sus scrofa
Source: Gene Ontology annotations
Aspect: molecular function
Evidence codes: IBA biological aspect of ancestor; IEA electronic annotation; ISS sequence or structural similarity

Genes annotated directly (7):
- ACSS1 (acyl-CoA synthetase short chain family member 1): enables, IEA
- AK8 (adenylate kinase 8): enables, IEA
- APRT (adenine phosphoribosyltransferase): enables, IBA; IEA
- FBP1 (fructose-bisphosphatase 1): enables, ISS; IEA
- PRKAG1 (protein kinase AMP-activated non-catalytic subunit gamma 1): enables, ISS; IBA
- PRKAG3 (protein kinase AMP-activated non-catalytic subunit gamma 3): enables, IBA
- PYGL (glycogen phosphorylase L): enables, IEA

GO term: AMP binding
Binding to AMP, adenosine monophosphate.
Identifier: GO:0016208
Parent terms: is a adenyl ribonucleotide binding; is a anion binding; is a cation binding
